Organism: Mus musculus
Source: miEAA, miRWalk GO mature

microRNAs (3):
- mmu-miR-19b-3p
- mmu-miR-301b-3p
- mmu-miR-340-5p

microRNA set: GO0006474 n terminal protein amino acid acetylation
